# Gingival fibromatosis 3

Organism: Homo sapiens
Source: Enrichr library Rare Diseases GeneRIF Gene Lists
Set type: genes associated with a disease
Resource: https://www.ncbi.nlm.nih.gov/gene/about-generif

Genes (15):
- ANTXR2 (ANTXR cell adhesion molecule 2)
- ATP6V1B2 (ATPase H+ transporting V1 subunit B2)
- CACNA2D3 (calcium voltage-gated channel auxiliary subunit alpha2delta 3)
- FAM20A (FAM20A golgi associated secretory pathway pseudokinase)
- FGFR3 (fibroblast growth factor receptor 3)
- GINGF3 (gingival fibromatosis, hereditary, 3)
- ITGA2 (integrin subunit alpha 2)
- KCNH1 (potassium voltage-gated channel subfamily H member 1)
- KCNQ1 (potassium voltage-gated channel subfamily Q member 1)
- REST (RE1 silencing transcription factor)
- SOS1 (SOS Ras/Rac guanine nucleotide exchange factor 1)
- TGFB1 (transforming growth factor beta 1)
- TGFBR1 (transforming growth factor beta receptor 1)
- TGFBR2 (transforming growth factor beta receptor 2)
- WNT5A (Wnt family member 5A)
